Kinase: MAPK6 (mitogen-activated protein kinase 6)
Organism: Homo sapiens
Source: KEA3, mentha library
Content: binding partners from mentha

Interacting proteins (397):
A2M, AAAS, ABCD3, ACSL3, ACTG1, ACTR1B, ADRM1, AHSG, AIMP2, ALB, AMPH, ANAPC5, ANK3, ANKHD1, ANKRD2, AP2S1, AP3D1, APBA2, APOA1, ARFGAP3, ARHGDIA, ARMCX5, ARPC3, ASPM, ATAD3A,
ATG9A, ATP1A1, ATP1B3, ATP5F1A, ATP5F1B, ATP5F1C, ATP5PD, ATP5PF, ATP6AP1, ATP6AP2, ATP6V1H, AURKA, AURKB, BAG2, BAG6, BARX1, BBS10, BCAP31, BCKDK, BOLA2B, BRCA2, C3, CA1, CA12, CAD,
CALM3, CALML5, CALR, CASP6, CCND3, CCNT1, CCNT2, CCT2, CCT3, CCT4, CCT6A, CCT7, CCT8, CDC42, CDC6, CDC7, CDH13, CDIPT, CDKN2A, CDO1, CEP170, CEPT1, CERS1, CFL1, CLPX,
CNTN1, CNTRL, COPS6, COXFA4, CRELD2, CSE1L, CTNNB1, CYRIB, CYTH2, DBN1, DCTN2, DDOST, DDR1, DGKZ, DHX34, DKC1, DNAJA1, DNAJA2, DNAJA3, DNAJB12, DNAJB6, DNAJC28, DNAJC7, DPPA4, DSC3,
DST, DTYMK, DYNC2I2, DYNLL1, ECD, ECH1, ECI2, ECPAS, EDF1, EEF1A2, EEF1D, EGLN3, EIF1, EIF2S3, EIF3C, EIF4A1, ELAVL1, ELOF1, ELP1, EMD, FAF2, FANCI, FAR1, FARSA, FASTKD5,
FBXL16, FDFT1, FGA, FGB, FGG, FOXO3, FUNDC2, FXYD3, GALNT7, GATA1, GET3, GET4, GLRX3, GLUL, GORASP1, GPN1, GPX1, HACL1, HAUS2, HAX1, HBA2, HBB, HDAC11, HERC2, HIP1,
HMGN2, HNRNPA0, HNRNPD, HNRNPH3, HP, HSDL2, HSP90AB1, HSP90B1, HSPA1A, HSPA4, HSPA4L, HSPA8, HSPB1, HSPD1, HSPH1, HUWE1, IDH3B, ILF2, INS, IPO7, IPO9, IRAK1, IRS4, ITGB3BP, ITSN1,
JUNB, KDSR, KLC1, KNSTRN, KRT16, LETM1, LONP1, LONP2, LPXN, LSM5, MACO1, MAGED1, MAGED2, MAP3K12, MAP3K7, MAP7D1, MAPK6, MAPKAPK5, MARCHF7, MASP1, MBIP, MBOAT7, MCM3, MCM4, MCM7,
MDK, METTL13, METTL17, METTL2A, MGAT1, MIPEP, MIS18A, MLF2, MOK, MON1A, MRPL17, MTG2, MYBL2, MYCBP2, MYO1B, MYO9A, MYOZ3, MZB1, NAT9, NAXE, NCOA4, NDUFAF4, NDUFB10, NDUFS3, NDUFS6,
NECTIN2, NELFB, NEURL4, NOL4, NRXN2, NTPCR, NUDT5, ORM1, OSTF1, PDCD6IP, PDLIM1, PFDN6, PHACTR3, PHC2, PHGDH, PIH1D1, PIK3R2, PLEKHM1, PLK1, PLSCR1, POLD1, POLR1A, POLR1C, POLR2A, POLR2B,
POLR2C, POLR2H, PPBP, PPFIA1, PPP1R7, PPP2R1A, PPT1, PRKAB1, PRKAR1A, PRKAR2A, PRPF38A, PSAT1, PSIP1, PSMA7, PSMB4, PSMC1, PSMC2, PSMC3, PSMC4, PSMC5, PSMC6, PSMD1, PSMD11, PSMD12, PSMD13,
PSMD14, PSMD2, PSMD3, PSMD4, PSMD6, PSMD7, PSME2, PSME3, PTOV1, PTPMT1, RAB2A, RAB31, RACK1, RAD23B, RAD50, RAF1, RANBP9, RAP1GAP, RARA, RBL1, RGS19, RIF1, RNF126, RPL10, RPS27,
RPS27A, RPS27L, RRP7A, RSL1D1, SEPTIN3, SEPTIN5, SERPINA1, SERPINA4, SERPINB4, SFXN1, SGTA, SHC1, SLC16A1, SLC1A5, SLC20A1, SLC25A11, SLC25A13, SLC25A3, SLC25A5, SLC27A4, SLC41A3, SLC7A1, SMAD6, SMS, SNAPC4,
SNW1, SOCS3, SPART, SPG7, SPRR2D, SPTAN1, SPTLC1, SQSTM1, SRSF5, SSBP1, ST7, STUB1, STX7, SUGT1, SUMO2, SUSD4, SYAP1, TCAF1, TCEAL1, TCP1, TDP2, TELO2, TF, THAP4, TM9SF2,
TMBIM6, TMCO1, TMEM165, TMPO, TOMM20, TOR1AIP1, TPD52, TPI1, TRIM33, TRMT2A, TTK, TUBA1A, TUBA1C, UBA52, UBE2L3, UBE3A, UBL4A, UBR5, UCHL5, URB1, USP20, USP9X, VAT1, VDAC1, VDAC2,
VIM, VPS18, VPS26C, WAPL, WDR26, WDR6, WFS1, WWC1, YTHDF3, ZNF133, ZNF205, ZNF28, ZNF281, ZNF331, ZNF579, ZNF600, ZNF671, ZNF7, ZNF775, ZNF813, ZNF92, ZNRD2
